Organism: Schizosaccharomyces pombe
Source: PomBase single-locus phenotype annotations

Genes whose perturbation gives this phenotype (251):
- bcp1: bcp1delta (deletion, cell growth assay) PMID:25452419
- ubp7 (ubiquitin hydrolase Ubp7): ubp7delta (deletion, cell growth assay) PMID:25452419
- hot15: hot15delta (deletion, cell growth assay) PMID:25452419
- hip4: hip4delta (deletion, cell growth assay) PMID:25452419
- pac2: pac2delta (deletion, cell growth assay) PMID:25452419
- pmp1: pmp1delta (deletion, cell growth assay) PMID:25452419
- gst1: gst1+ (wild_type, Overexpression, cell growth assay) PMID:11513961
- cha4: cha4delta (deletion, cell growth assay) PMID:25452419
- SPOM_SPBC11C11.06C: mom14delta (deletion, cell growth assay) PMID:25452419
- stt4: stt4delta (deletion, cell growth assay) PMID:25452419
- gal1 (galactokinase Gal1): gal1delta (deletion, cell growth assay) PMID:25452419
- loc1: loc1delta (deletion, cell growth assay) PMID:25452419
- rec25: rec25delta (deletion, cell growth assay) PMID:25452419
- erv14: erv14delta (deletion, cell growth assay) PMID:25452419
- spf31: spf31delta (deletion, cell growth assay) PMID:25452419
- pph3: pph3delta (deletion, cell growth assay) PMID:25452419
- gih35: gih35delta (deletion, cell growth assay) PMID:25452419
- SPOM_SPCC191.05C: SPCC191.05cdelta (deletion, cell growth assay) PMID:25452419
- cbp4: cbp4delta (deletion, cell growth assay) PMID:25452419
- cda1: cda1delta (deletion, cell growth assay) PMID:25452419
- rmr1: rmr1delta (deletion, cell growth assay) PMID:25452419
- SPOM_SPBC16E9.15: SPBC16E9.15delta (deletion, cell growth assay) PMID:25452419
- rsv2: rsv2delta (deletion, cell growth assay) PMID:25452419
- saf1: saf1delta (deletion, cell growth assay) PMID:25452419
- mpg2: mpg2delta (deletion, cell growth assay) PMID:25452419
- SPOM_SPAC6F6.13C: SPAC6F6.13cdelta (deletion, cell growth assay) PMID:25452419
- cti1: cti1delta (deletion, cell growth assay) PMID:25452419
- mug15: mug15delta (deletion, cell growth assay) PMID:25452419
- SPOM_SPBC28F2.05C: SPBC28F2.05cdelta (deletion, cell growth assay) PMID:25452419
- SPOM_SPBC1773.16C: SPBC1773.16cdelta (deletion, cell growth assay) PMID:25452419
- SPOM_SPAC1952.06C: SPAC1952.06cdelta (deletion, cell growth assay) PMID:25452419
- SPOM_SPAC1F12.04C: SPAC1F12.04cdelta (deletion, cell growth assay) PMID:25452419
- ate1: ate1delta (deletion, cell growth assay) PMID:25452419
- fra1: fra1delta (deletion, cell growth assay) PMID:16491466
- dak2 (dihydroxyacetone kinase Dak2): dak2delta (deletion, cell growth assay) PMID:25452419
- xan1: xan1delta (deletion, cell growth assay) PMID:25452419
- csn71: csn71delta (deletion, cell growth assay) PMID:25452419
- snf5: snf5delta (deletion, cell growth assay) PMID:25452419
- trm401: trm401delta (deletion, cell growth assay) PMID:25452419
- mlo1: mlo1delta (deletion, cell growth assay) PMID:25452419
- grx4: grx4+ (wild_type, Overexpression, cell growth assay) PMID:16175211
- spo3: spo3delta (deletion, cell growth assay) PMID:25452419
- cys12: cys12delta (deletion, cell growth assay) PMID:25452419
- mid2: mid2delta (deletion, cell growth assay) PMID:25452419
- gdt2: gdt2delta (deletion, cell growth assay) PMID:25452419
- irc3 (ATP-dependent DNA helicase Irc3): irc3delta (deletion, cell growth assay) PMID:25452419
- knd1: knd1delta (deletion, cell growth assay) PMID:25452419
- SPOM_SPAC1B1.02C: SPAC1B1.02cdelta (deletion, cell growth assay) PMID:25452419
- SPOM_SPBC25B2.08: SPBC25B2.08delta (deletion, cell growth assay) PMID:25452419
- swd3: swd3delta (deletion, cell growth assay) PMID:25452419
- pof4: pof4delta (deletion, cell growth assay) PMID:25452419
- adh4 (alcohol dehydrogenase Adh4): adh4delta (deletion, cell growth assay) PMID:25452419
- SPOM_SPAC24B11.05: ifn1delta (deletion, cell growth assay) PMID:25452419
- clr1: clr1delta (deletion, cell growth assay) PMID:25452419
- nup37: nup37delta (deletion, cell growth assay) PMID:25452419
- epe1: epe1delta (deletion, cell growth assay) PMID:25452419
- rnh201: rnh201delta (deletion, cell growth assay) PMID:25452419
- SPOM_SPCC584.16C: SPCC584.16cdelta (deletion, cell growth assay) PMID:25452419
- igo1 (serine/threonine protein phosphatase inhibitor Igo1): igo1delta (deletion, cell growth assay) PMID:25452419
- cmr2: cmr2delta (deletion, cell growth assay) PMID:25452419
- mag1: mag1delta (deletion, cell growth assay) PMID:25452419
- pho84: pho84delta (deletion, cell growth assay) PMID:25452419
- fah2: fah2delta (deletion, cell growth assay) PMID:25452419
- mfs1: mfs1delta (deletion, cell growth assay) PMID:25452419
- atg5: atg5delta (deletion, cell growth assay) PMID:25452419
- pdi2: pdi2+ (wild_type, Overexpression, cell growth assay) PMID:16850188
- ubx2 (UBX domain protein Ubx2): ubx2delta (deletion, cell growth assay) PMID:25452419
- SPOM_SPAC26H5.07C: SPAC26H5.07cdelta (deletion, cell growth assay) PMID:25452419
- rps2602: rps2602delta (deletion, cell growth assay) PMID:25452419
- bzz1: bzz1delta (deletion, cell growth assay) PMID:25452419
- SPOM_SPCC13B11.03C: SPCC13B11.03cdelta (deletion, cell growth assay) PMID:25452419
- apl6: apl6delta (deletion, cell growth assay) PMID:25452419
- SPOM_SPCC1494.08C: SPCC1494.08cdelta (deletion, cell growth assay) PMID:25452419
- SPOM_SPAC11D3.09: agm1delta (deletion, cell growth assay) PMID:25452419
- SPOM_SPAC1039.03: SPAC1039.03delta (deletion, cell growth assay) PMID:25452419
- whi5: whi5delta (deletion, cell growth assay) PMID:25452419
- mag2: mag2delta (deletion, cell growth assay) PMID:25452419
- SPOM_SPCC622.15C: SPCC622.15cdelta (deletion, cell growth assay) PMID:25452419
- efm2 (methyltransferase Rrg1): efm2delta (deletion, cell growth assay) PMID:25452419; efm2delta (deletion, cell growth assay) PMID:12442907
- nif1: nif1delta (deletion, cell growth assay) PMID:25452419
- ubp11: ubp11delta (deletion, cell growth assay) PMID:25452419
- SPOM_SPAC23G3.05C: rax1delta (deletion, cell growth assay) PMID:25452419
- mid1: mid1delta (deletion, cell growth assay) PMID:25452419
- SPOM_SPCC645.12C (uncharacterized protein): SPCC645.12cdelta (deletion, cell growth assay) PMID:25452419
- ptl1: ptl1delta (deletion, cell growth assay) PMID:25452419
- SPOM_SPAC29A4.06C (splicing protein): SPAC29A4.06cdelta (deletion, cell growth assay) PMID:25452419
- dni1: dni1delta (deletion, cell growth assay) PMID:25452419
- put4: put4delta (deletion, cell growth assay) PMID:25452419
- car2: car2delta (deletion, cell growth assay) PMID:25452419
- pib1 (ubiquitin-protein ligase E/phosphatidylinositol(3)-phosphate binding protein): pib1delta (deletion, cell growth assay) PMID:25452419
- SPOM_SPAC222.13C: SPAC222.13cdelta (deletion, cell growth assay) PMID:25452419
- vps16: vps16delta (deletion, cell growth assay) PMID:25452419
- SPOM_SPCC569.02C: SPCC569.02cdelta (deletion, cell growth assay) PMID:25452419
- rrp2: rrp2delta (deletion, cell growth assay) PMID:25452419
- lsd90: lsd90delta (deletion, cell growth assay) PMID:25452419
- naa38: naa38delta (deletion, cell growth assay) PMID:25452419
- smn1: smn1+ (wild_type, Overexpression, cell growth assay) PMID:10749974
- SPOM_SPAC212.01C (uncharacterized protein): SPAC212.01cdelta (deletion, cell growth assay) PMID:25452419
- mde6: mde6delta (deletion, cell growth assay) PMID:25452419
- hsp9: hsp9delta (deletion, cell growth assay) PMID:22182414
- clr2: clr2delta (deletion, cell growth assay) PMID:25452419
- SPOM_SPAC25B8.09: SPAC25B8.09delta (deletion, cell growth assay) PMID:25452419
- SPOM_SPAC2F3.05C: SPAC2F3.05cdelta (deletion, cell growth assay) PMID:25452419
- SPOM_SPAC227.17C: rea1delta (deletion, cell growth assay) PMID:25452419
- pdc1: pdc1delta (deletion, cell growth assay) PMID:25452419
- SPOM_SPCC63.13: SPCC63.13delta (deletion, cell growth assay) PMID:25452419
- ngl1: ngl1delta (deletion, cell growth assay) PMID:25452419
- SPOM_SPCC576.17C: SPCC576.17cdelta (deletion, cell growth assay) PMID:25452419
- set7: set7delta (deletion, cell growth assay) PMID:25452419
- SPOM_SPAC18B11.03C: SPAC18B11.03cdelta (deletion, cell growth assay) PMID:25452419
- swi2: swi2delta (deletion, cell growth assay) PMID:25452419
- mug123: mug123delta (deletion, cell growth assay) PMID:25452419
- agp3: agp3delta (deletion, cell growth assay) PMID:25452419
- SPOM_SPBC36.11: SPBC36.11delta (deletion, cell growth assay) PMID:25452419
- rsc4: rsc4delta (deletion, cell growth assay) PMID:25452419
- oms1: oms1delta (deletion, cell growth assay) PMID:25452419
- SPOM_SPBC106.03: SPBC106.03delta (deletion, cell growth assay) PMID:25452419
- pan3: pan3delta (deletion, cell growth assay) PMID:25452419
- ank1: ank1delta (deletion, cell growth assay) PMID:25452419
- zng1: zng1delta (deletion, cell growth assay) PMID:25452419
- sdu1: sdu1delta (deletion, cell growth assay) PMID:25452419
- gef2: gef2delta (deletion, cell growth assay) PMID:25452419
- hrp1: hrp1delta (deletion, cell growth assay) PMID:25452419; hrp1delta (deletion, cell growth assay) PMID:9520266
- grx2: grx2delta (deletion, cell growth assay) PMID:25452419; grx2+ (wild_type, Overexpression, cell growth assay) PMID:15865206
- cdb4: cdb4delta (deletion, cell growth assay) PMID:25452419; cdb4delta (deletion, cell growth assay) PMID:16491466
- mtl2: mtl2delta (deletion, cell growth assay) PMID:25452419
- lsd1: lsd1delta (deletion, cell growth assay) PMID:17440621
- snf30: snf30delta (deletion, cell growth assay) PMID:25452419
- SPOM_SPAC27F1.10: SPAC27F1.10delta (deletion, cell growth assay) PMID:25452419
- syj2: syj2delta (deletion, cell growth assay) PMID:25452419
- xap5: xap5delta (deletion, cell growth assay) PMID:25452419
- rpl1002: rpl1002delta (deletion, cell growth assay) PMID:25452419
- hsr1: hsr1delta (deletion, cell growth assay) PMID:25452419
- cta5: cta5delta (deletion, cell growth assay) PMID:19168988
- mug64: mug64delta (deletion, cell growth assay) PMID:25452419
- rct1: rct1delta (deletion, cell growth assay) PMID:25452419
- erm2: erm2delta (deletion, cell growth assay) PMID:16491466
- fnp1: fnp1delta (deletion, Western blot assay) PMID:34805795
- ser3: ser3delta (deletion, cell growth assay) PMID:25452419
- SPOM_SPBC23G7.13C: SPBC23G7.13cdelta (deletion, cell growth assay) PMID:25452419
- pmc3: pmc3delta (deletion, cell growth assay) PMID:25452419
- ssm4: ssm4delta (deletion, cell growth assay) PMID:25452419
- sdd3: sdd3delta (deletion, cell growth assay) PMID:16491466
- sip1: sip1delta (deletion, cell growth assay) PMID:25452419
- hpt1: hpt1delta (deletion, cell growth assay) PMID:25452419
- SPOM_SPCC1919.07: SPCC1919.07delta (deletion, cell growth assay) PMID:25452419
- SPOM_SPBC13E7.07 (uncharacterized protein): SPBC13E7.07delta (deletion, cell growth assay) PMID:25452419
- psl1: psl1delta (deletion, cell growth assay) PMID:25452419
- rho4: rho4delta (deletion, cell growth assay) PMID:25452419
- mad1: mad1delta (deletion, cell growth assay) PMID:25452419
- tif51: tif51delta (deletion, cell growth assay) PMID:25452419
- erj5: erj5delta (deletion, cell growth assay) PMID:25452419
- nop12 (RNA-binding protein Nop12): nop12delta (deletion, cell growth assay) PMID:25452419
- cek1: cek1delta (deletion, cell growth assay) PMID:25452419
- oma1 (metallopeptidase Oma1): oma1delta (deletion, cell growth assay) PMID:16491466
- bis1 (splicing factor Bis1): bis1delta (deletion, cell growth assay) PMID:25452419
- ell1: ell1-1-353 (partial_amino_acid_deletion, Not assayed or wild type, cell growth assay) PMID:29043956
- SPOM_SPAC1F8.08 (uncharacterized protein): SPAC1F8.08delta (deletion, cell growth assay) PMID:25452419
- nxt1: nxt1delta (deletion, cell growth assay) PMID:25452419
- bqt1: bqt1delta (deletion, cell growth assay) PMID:25452419
- mub1: mub1delta (deletion, cell growth assay) PMID:25452419
- SPOM_SPAC630.04C: SPAC630.04cdelta (deletion, cell growth assay) PMID:25452419
- SPOM_SPAPB24D3.08C: SPAPB24D3.08cdelta (deletion, cell growth assay) PMID:25452419
- sec61: sec61delta (deletion, cell growth assay) PMID:25452419
- whi2: whi2delta (deletion, cell growth assay) PMID:25452419
- lcl3: lcl3delta (deletion, cell growth assay) PMID:25452419
- leo1: leo1delta (deletion, cell growth assay) PMID:25452419
- plg7: plg7delta (deletion, cell growth assay) PMID:25452419
- spn5: spn5delta (deletion, cell growth assay) PMID:25452419
- aly1: aly1delta (deletion, cell growth assay) PMID:25452419
- bhd1: bhd1delta (deletion, Western blot assay) PMID:34805795
- SPOM_SPCC24B10.02C: SPCC24B10.02cdelta (deletion, cell growth assay) PMID:25452419
- sir2: sir2delta (deletion, cell growth assay) PMID:25452419
- SPOM_SPAC16E8.17C: sca1delta (deletion, cell growth assay) PMID:25452419
- SPOM_SPBC1271.07C: SPBC1271.07cdelta (deletion, cell growth assay) PMID:25452419
- dbp3: dbp3delta (deletion, cell growth assay) PMID:25452419
- rsn1: rsn1delta (deletion, cell growth assay) PMID:25452419
- wis4: wis4delta (deletion, cell growth assay) PMID:25452419
- cfh2: cfh2delta (deletion, cell growth assay) PMID:25452419
- cdc25: cdc25+ (wild_type, Overexpression, microscopy) PMID:3955656
- meu31: meu31delta (deletion, cell growth assay) PMID:25452419
- sod22: sod22delta (deletion, cell growth assay) PMID:25452419
- opy1: opy1delta (deletion, cell growth assay) PMID:25452419
- cid1 (terminal uridylyltransferase Cid1): cid1delta (deletion, cell growth assay) PMID:25452419
- ste24: ste24delta (deletion, cell growth assay) PMID:16491466
- SPOM_SPAC1687.08: SPAC1687.08delta (deletion, cell growth assay) PMID:25452419
- dpe2: dpe2delta (deletion, cell growth assay) PMID:16491466
- dnf2: dnf2delta (deletion, cell growth assay) PMID:25452419
- gas5: gas5delta (deletion, cell growth assay) PMID:25452419
- ero11: ero11delta (deletion, cell growth assay) PMID:25452419
- mph1 (dual-specificity protein kinase Mph1): mph1delta (deletion, cell growth assay) PMID:25452419
- slm1: slm1delta (deletion, cell growth assay) PMID:25452419
- SPOM_SPBC23G7.14 (uncharacterized protein): SPBC23G7.14delta (deletion, cell growth assay) PMID:25452419
- utp502: utp502delta (deletion, cell growth assay) PMID:25452419
- fbh1: fbh1delta (deletion, cell growth assay) PMID:25452419
- dbp7: dbp7delta (deletion, cell growth assay) PMID:25452419
- mug4: mug4delta (deletion, cell growth assay) PMID:25452419
- SPOM_SPBC25B2.10: cru1delta (deletion, cell growth assay) PMID:25452419
- SPOM_SPAC212.08C: SPAC212.08cdelta (deletion, cell growth assay) PMID:25452419
- ain1: ain1delta (deletion, cell growth assay) PMID:25452419
- arx1 (ribosomal export complex protein Arx1): arx1delta (deletion, cell growth assay) PMID:16491466
- rad8: rad8delta (deletion, cell growth assay) PMID:25452419
- cmt1: cmt1delta (deletion, cell growth assay) PMID:25452419
- bun107: bun107delta (deletion, cell growth assay) PMID:25452419
- vps25: vps25delta (deletion, cell growth assay) PMID:25452419
- SPOM_SPCC23B6.02C: ecm1delta (deletion, cell growth assay) PMID:25452419
- mpr1: mpr1delta (deletion, cell growth assay) PMID:10749922
- svp26: svp26delta (deletion, cell growth assay) PMID:25452419
- SPOM_SPAC6F6.04C: SPAC6F6.04cdelta (deletion, cell growth assay) PMID:25452419
- SPOM_SPAC607.06C: SPAC607.06cdelta (deletion, cell growth assay) PMID:25452419; SPAC607.06cdelta (deletion, cell growth assay) PMID:16491466
- klp8: klp8delta (deletion, cell growth assay) PMID:25452419
- SPOM_SPAC1952.10C: SPAC1952.10cdelta (deletion, cell growth assay) PMID:25452419
- iah1: iah1delta (deletion, cell growth assay) PMID:25452419
- str1: str1delta (deletion, cell growth assay) PMID:25452419
- pom2: pom2delta (deletion, cell growth assay) PMID:25452419
- cyp4: cyp4delta (deletion, cell growth assay) PMID:25452419
- fub2: fub2delta (deletion, cell growth assay) PMID:25452419
- rnf10: rnf10delta (deletion, cell growth assay) PMID:25452419
- ppk27: ppk27delta (deletion, cell growth assay) PMID:25452419
- SPOM_SPAC144.17C: SPAC144.17cdelta (deletion, cell growth assay) PMID:25452419
- bsu1: bsu1delta (deletion, cell growth assay) PMID:25452419
- coy1: coy1delta (deletion, cell growth assay) PMID:25452419
- msp1: msp1-K276A (amino_acid_mutation, Overexpression, microscopy) PMID:15710398; msp1delta100 (partial_amino_acid_deletion, Overexpression, microscopy) PMID:15710398; msp1delta50 (partial_amino_acid_deletion, Overexpression, microscopy) PMID:15710398
- izh2: izh2delta (deletion, cell growth assay) PMID:25452419
- SPOM_SPAC23C11.06C: SPAC23C11.06cdelta (deletion, cell growth assay) PMID:25452419
- reg1: reg1delta (deletion, cell growth assay) PMID:25452419
- dsd1: dsd1delta (deletion, cell growth assay) PMID:25452419
- abc3: abc3delta (deletion, cell growth assay) PMID:25452419
- tum1: tum1delta (deletion, cell growth assay) PMID:25452419
- SPOM_SPAC664.13: SPAC664.13delta (deletion, cell growth assay) PMID:25452419
- dsc3: dsc3delta (deletion, cell growth assay) PMID:25452419
- oca2: oca2delta (deletion, cell growth assay) PMID:25452419
- mfm1: mfm1delta (deletion, cell growth assay) PMID:25452419
- SPOM_SPAC3H1.06C: SPAC3H1.06cdelta (deletion, cell growth assay) PMID:25452419
- SPOM_SPBC215.06C: SPBC215.06cdelta (deletion, cell growth assay) PMID:25452419
- sei1: sei1delta (deletion, cell growth assay) PMID:25452419
- hen1: hen1delta (deletion, cell growth assay) PMID:25452419
- rti1: rti1delta (deletion, cell growth assay) PMID:25452419
- pmp3: pmp3delta (deletion, cell growth assay) PMID:25452419
- SPOM_SPCC70.08C: SPCC70.08cdelta (deletion, cell growth assay) PMID:25452419
- glo1 (glyoxalase I glo1): glo1delta (deletion, cell growth assay) PMID:25452419
- mug2: mug2delta (deletion, cell growth assay) PMID:25452419
- put2 (delta-1-pyrroline-5-carboxylate dehydrogenase): put2delta (deletion, cell growth assay) PMID:25452419
- rrn5: rrn5delta (deletion, cell growth assay) PMID:25452419
- glm1: glm1delta (deletion, cell growth assay) PMID:25452419
- hsp3103: hsp3103delta (deletion, cell growth assay) PMID:25452419
- SPOM_SPBC18E5.14C: SPBC18E5.14cdelta (deletion, cell growth assay) PMID:25452419
- epr1: epr1delta (deletion, cell growth assay) PMID:25452419
- SPOM_SPAC1039.07C: SPAC1039.07cdelta (deletion, cell growth assay) PMID:25452419
- SPOM_SPBC15C4.04C: SPBC15C4.04cdelta (deletion, cell growth assay) PMID:25452419
- SPOM_SPAC11D3.16C (uncharacterized protein): SPAC11D3.16cdelta (deletion, cell growth assay) PMID:25452419

Further genes annotated to more specific terms (15):
grx3, txl1, fep1, spk1, pmk1, pca1, scr1, rst2, byr1, aps1, but1, ccr1, ste20, mxr2, pyk1

Phenotype: increased cell population growth rate
A cell population phenotype in which a cell population in the vegetative growth phase of the life cycle grows at a faster rate than normal.
Identifier: FYPO:0000636
Synonyms: fast cell population growth; increased cell population growth rate during vegetative growth
Parent terms: is a abnormal vegetative cell population growth; is a increased cell population growth
Child terms with annotated genes: increased cell population growth rate on glucose carbon source (14); increased cell population growth rate at high pH (2); increased cell population growth rate on fructose carbon source (1); increased cell population growth rate on sucrose carbon source (1)
